Organism: Homo sapiens
Source: ChEA3 tissue library, brain
Content: genes co-expressed with the factor in samples of this tissue

Co-expressed genes (300):
PRRC2A, SGSM2, NLGN2, RUSF1, PSAP, LENG8, INTS1, MEGF8, ATN1, ADD1, GDI1, ACADVL, SREBF2, GNB1, MINK1, UBA1, CLIP2, MGRN1, ABCA3, ANAPC2, NUMA1, ZC3H7B, PLD3, ADGRB2, ZSWIM8,
MAPK8IP3, RUSC2, ARHGEF2, SFXN3, TAOK2, TNPO2, CALCOCO1, ADGRL1, DDX17, NRBP2, SCAF1, DCTN1, NISCH, ACAP3, GRK2, SBF1, POLR2A, FKBP8, RAI1, KIF1A, GRIK5, IDUA, PRKCSH, GIT1, GGT7,
AP2M1, SPEG, SNRNP70, PNPLA6, CLSTN1, PIP4K2B, FAM168A, CEP170B, PKD1P1, PPFIA3, NEURL4, BRSK1, CD99L2, SYNGAP1, TESK1, CIC, APP, ARFGAP1, PLXNB1, MFN2, APLP2, PLPPR2, BSG, CLSTN3, SEPTIN3,
KLC2, MADD, LRP1, PDZD4, HIP1R, ATP2A2, HDAC10, SLC9A3, PEA15, EVI5L, OGFR, LMTK3, TOM1L2, USP5, AARS1, ACO2, TMEM259, MTSS2, PIP5K1C, CTIF, SEPTIN5, HDAC5, SLC22A17, APBB1, ARHGAP33,
GNAS, KIFC2, KMT2D, TMEM132A, IRF2BP1, DLG4, SUN2, NFE2L1, CLIP3, ARHGAP23, DNAJC5, CAMSAP3, MLLT6, APLP1, TSSK5P, PLEC, NYAP1, MAP4, ATP6AP1, GABBR1, GBF1, PITPNM1, ZMIZ2, PPP2R5B, ANXA6,
RP11-958N24.1, TBC1D9B, PTPRS, ARHGEF17, CLPTM1, CNTNAP1, ENO2, CELSR2, SPTBN2, FAM131B, ADAMTS10, PLEKHG5, JPH4, CELSR3, ZBTB4, THRA, PRRC2B, MAPT, NOMO1, SHISA7, ATP1A3, MAP3K10, AP2A1, HK1, AP2B1,
MAPK8IP1, ITM2C, STRN4, DGKZ, TSPOAP1, EEF1A2, MAN2C1, TUBGCP6, KIF3C, ABR, ATG2A, MAST2, PRR12, BTBD2, USP20, GRINA, PPP1R9B, PPP6R1, TFE3, MAZ, EXOC7, DNAJB2, PKD1, NCOR2, MLF2,
SPTAN1, ULK1, HECTD4, FBXO41, APC2, MAST1, TMEM94, PACS1, PPP1R12C, ZER1, DAB2IP, SCAMP5, MEF2D, SV2A, SIN3B, SMG5, ISY1-RAB43, DTX3, GTF2IP4, NRXN2, PICK1, PI4KA, PFKP, PYGB, ZSCAN18,
IGSF8, RP11-1212A22.1, CACNG7, ANKRD52, GNAO1, B4GALNT4, GSK3A, TTBK1, B3GAT1, DMPK, MPRIP, IQSEC1, ATP13A2, WASH5P, TMEM59L, DIRAS1, TMEM151B, PALM, MCF2L, MAN2A2, PACS2, ARHGEF4, ADCY6, CDC42BPB, TNK2,
ATP1A1, DKK3, NPIPA1, IGLON5, PHF1, TIMP2, PNMA1, ATXN7L3, JPH3, LLGL1, CADM4, UNC5A, HERC2P2, ABLIM3, NAPA, PCDH1, AMPD2, MIB2, FURIN, RIMS4, PLCG1, USP11, RIMS3, TRIM3, NUCB1,
MICAL3, KNDC1, NFIX, ARHGEF25, MAFK, MTCL2, SYT7, TLE5, L1CAM, IP6K1, SPATA20, ARHGDIA, P4HTM, NDOR1, MAN1B1, CELF3, ATP6V0A1, OBSCN, WNK2, PHLDB1, RAPGEFL1, WBP2, MGAT5B, CHERP, RAB15,
CACNB1, DGCR2, DCAF8, GPC1, C14orf132, PTPA, PLXNB2, NRSN2, OGDH, PFKL, PSD, SAMD14, NPTXR, CAMTA2, WDR6, MATCAP1, BAG6, AC255361.1, ARHGEF7, ADORA1, MAPRE3, RAP1GAP2, DNM1, OBSL1, NDRG4

Transcription factor: MBD1 (methyl-CpG binding domain protein 1)
